megakaryocyte development
Macaca mulatta, Gene Ontology annotations

The process whose specific outcome is the progression of a megakaryocyte cell over time, from its formation to the mature structure. Megakaryocyte development does not include the steps involved in committing a cell to a megakaryocyte fate. A megakaryocyte is a giant cell 50 to 100 micron in diameter, with a greatly lobulated nucleus, found in the bone marrow.

Identifier: GO:0035855
Synonyms: megakaryocyte cell development
Parent terms: is a myeloid cell development; part of megakaryocyte differentiation
Aspect: biological process
Evidence codes: IEA electronic annotation; ISS sequence or structural similarity

Genes annotated directly (1):
- MED1 (mediator complex subunit 1): involved in, IEA; ISS

Genes annotated directly: involved in, IEA (6):
- THPO (thrombopoietin)
- GP9 (glycoprotein IX platelet)
- SH2B3 (SH2B adaptor protein 3)
- GP1BB (glycoprotein Ib platelet subunit beta)
- KIT (KIT proto-oncogene, receptor tyrosine kinase)
- PIP4K2A (phosphatidylinositol-5-phosphate 4-kinase type 2 alpha)
